Organism: Homo sapiens
Source: miEAA, GO Annotations indirect mature

microRNAs (18):
hsa-miR-627-3p, hsa-miR-4685-3p, hsa-miR-211-5p, hsa-miR-421, hsa-miR-6832-3p, hsa-miR-193b-3p, hsa-miR-4287, hsa-miR-21-5p, hsa-miR-578, hsa-miR-204-5p, hsa-miR-767-3p, hsa-miR-615-3p, hsa-miR-3124-3p, hsa-miR-526b-5p, hsa-miR-4252, hsa-let-7c-5p, hsa-miR-6778-3p, hsa-miR-3934-3p

microRNA set: regulation of autophagosome size (GO:0016243)
